Theloderma corticale: curated Gene Ontology annotations
Source: UniProt-GOA
Evidence codes: EXP inferred from experiment

extracellular region (cellular component, GO:0005576)
- M9P2C1 (Tachykinin-like peptide): located in, EXP PMID:23829212
